Organism: Homo sapiens
Source: Probes & Drugs

Targets (8):
- IMPA1 (inositol monophosphatase 1): biochemical pActivity 7.2
- LMNA (lamin A/C): biochemical pActivity 4.6
- NPC1 (NPC intracellular cholesterol transporter 1): biochemical pActivity 5.65
- PHKA2 (phosphorylase kinase regulatory subunit alpha 2): biochemical pActivity 4.85
- PKM (pyruvate kinase M1/2): biochemical pActivity 4.8
- RAB9A (RAB9A, member RAS oncogene family): biochemical pActivity 5.85
- SMN1 (survival of motor neuron 1, telomeric): biochemical pActivity 4.7
- TP53 (tumor protein p53): biochemical pActivity 4.95

Compound: WAY-624608
